Gene list: Bethlem Myopathy
Species: Homo sapiens
Database: Harmonizome dataset DisGeNET Gene-Disease Associations
Description: OMIM mapping confirmed by DO. [SN]. (Human Disease Ontology, DOID_0050663)
Link: https://www.disgenet.org/browser/0/1/0/C1834674
Set type: disease
Association: gene-disease associations curated from genetic association studies
Measurement: genetic association by data aggregation from genome-wide association and other genetic association studies

Genes (17):
ADIPOQ, ANO5, CAPN3, COL12A1, COL6A1, COL6A2, COL6A3, COL6A5, DAG1, DMD, FKRP, HSPG2, LAMB1, LEP, LMNA, SGCG, VWF
